# structural constituent of cytoskeleton

Organism: Schizosaccharomyces pombe
Source: Gene Ontology annotations
Aspect: molecular function
Evidence codes: IBA biological aspect of ancestor; IC inferred by curator; IEA electronic annotation

The action of a molecule that contributes to the structural integrity of a cytoskeletal structure.

Genes annotated directly (5):
- act1 (actin): enables, IBA
- arp10 (actin-like protein Arp10): enables, IBA
- atb2 (tubulin alpha 2): enables, IC PMID:15546162; IEA; IBA
- nda2 (tubulin alpha 1): enables, IEA; IBA
- nda3 (beta-1 tubulin): enables, IEA; IBA

Identifier: GO:0005200
Parent terms: is a structural molecule activity
